Organism: Canis lupus familiaris
Source: Gene Ontology annotations
Aspect: biological process
Evidence codes: IEA electronic annotation

Genes annotated directly (1):
- SPATA7 (spermatogenesis associated 7): involved in, IEA

GO term: protein localization to photoreceptor connecting cilium
A process in which a protein is transported to, or maintained in, a location within a photoreceptor connecting cilium.
Identifier: GO:1903621
Synonyms: protein localisation in photoreceptor connecting cilium; protein localisation to photoreceptor connecting cilium; protein localization in photoreceptor connecting cilium
Parent terms: is a protein localization to non-motile cilium; is a protein localization to ciliary transition zone
